primary hyperoxaluria type 2 pathway
Rattus norvegicus, Rat Genome Database Pathway Ontology annotations

Hyperoxaluria results from alteration in the glyoxylate metabolic pathway. Type 2 is due to mutations in the glyoxylate reductase/hydroxypyruvate reductase (GRHPR) enzyme.

Identifier: PW:0001783
Synonyms: primary hyperoxaluria type 2 disease pathway
Parent terms: is a primary hyperoxaluria pathway
Evidence codes: ISO sequence orthology

Genes annotated directly: ISO from SMPDB (21):
Me2 Dlat Acat1 Hagh Pck1 Me1 Pklr Acss2 Akr1b1 Pc Acaca Acot12 Acyp1 Ldhd Pdha1 Aldh2 Grhpr Mdh1 Pdhb Dld Glo1
